Organism: Homo sapiens
Source: Rat Genome Database disease ontology annotations
Evidence codes: ISS sequence or structural similarity

Genes annotated directly (1):
- GRIA1 (glutamate ionotropic receptor AMPA type subunit 1): ISS from MouseDO

Disease: schizoaffective disorder
A psychotic disorder that is characterized by recurring episodes of mood fluctuations and a loss of contact with reality.
Identifier: DOID:5418
Synonyms: schizoaffective disorders
Parent terms: is a psychotic disorder; is a Psychotic Affective Disorders
